procollagen galactosyltransferase activity
Caenorhabditis elegans, Gene Ontology annotations

Catalysis of the reaction: UDP-galactose + procollagen 5-hydroxy-L-lysine = UDP + procollagen 5-(D-galactosyloxy)-L-lysine.

Identifier: GO:0050211
Parent terms: is a UDP-galactosyltransferase activity; is a catalytic activity, acting on a protein
Aspect: molecular function
Evidence codes: IBA biological aspect of ancestor; IEA electronic annotation; ISS sequence or structural similarity

Genes annotated directly (2):
- D2045.9 (Glycosyltransferase 25 family member): enables, IBA
- let-268 (Procollagen-lysine,2-oxoglutarate 5-dioxygenase): enables, IEA; ISS
